Phenotype: Deiters cell degeneration
Species: Mus musculus
Database: Mouse Genome Informatics, Mammalian Phenotype annotations of single-gene genotypes
Description: degeneration or loss of the supporting cells of the spiral organ which are attached to the basement membrane and receive the hair cells between their free extremities
Identifier: MP:0004628
Synonyms: phalangeal cell degeneration
Parent terms: is a abnormal Deiters cell morphology

Genes whose perturbation gives this phenotype (4):
- Usp53 (ubiquitin specific peptidase 53): Usp53<mbo>/Usp53<mbo> PMID:26609154
- Ercc6 (excision repair cross-complementing rodent repair deficiency, complementation group 6): Ercc6<tm1Gvh>/Ercc6<tm1Gvh> PMID:25762674
- Tmc1 (transmembrane channel-like gene family 1): Tmc1<dn>/Tmc1<dn>
- Kcnma1 (potassium large conductance calcium-activated channel, subfamily M, alpha member 1): Kcnma1<tm1Ruth>/Kcnma1<tm1Ruth> PMID:15328414
